Organism: Homo sapiens
Source: Harmonizome
curated annotations of genes with molecular functions

## zymogen binding
Interacting selectively and non-covalently with a zymogen, an enzymatically inactive precursor of an enzyme that is often convertible to an active enzyme by proteolysis. (Gene Ontology, GO_0035375)
Genes: DMBT1

## vitamin D 25-hydroxylase activity
Catalysis of the hydroxylation of C-25 of any form of vitamin D. (Gene Ontology, GO_0070643)
Genes: CYP24A1, CYP27A1, CYP2R1, CYP3A4

## leptin receptor activity
Genes: LEPR

## beta-glucosidase activity
Catalysis of the hydrolysis of terminal, non-reducing beta-D-glucose residues with release of beta-D-glucose. (Gene Ontology, GO_0008422)
Genes: GBA1, GBA2, GBA3, KL, LCT, LCTL

## JUN kinase activity
Catalysis of the reaction: JUN + ATP = JUN phosphate + ADP. This reaction is the phosphorylation and activation of members of the JUN family, a gene family that encodes nuclear transcription factors. (Gene Ontology, GO_0004705)
Genes: MAPK10, MAPK8, MAPK9

## protein de-2-hydroxyisobutyrylase activity
Genes: HDAC2, HDAC3

## cholesterol 26-hydroxylase activity
Catalysis of the hydroxylation of cholesterol at position 26 of the side chain, to produce 26-hydroxycholesterol. (Gene Ontology, GO_0031073)
Genes: CYP27A1

## IgG binding
Interacting selectively and non-covalently with an immunoglobulin of an IgG isotype. (Gene Ontology, GO_0019864)
Genes: FCER1G, FCGR2B, FCGRT, PIP, UMOD

## urotensin II receptor activity
Combining with urotensin II to initiate a change in cell activity. (Gene Ontology, GO_0001604)
Genes: GPR84, UTS2R

## prostanoid receptor binding
Interacting selectively and non-covalently with a prostanoid receptor. (Gene Ontology, GO_0031862)
Genes: FEM1A, RPGRIP1, RPGRIP1L

## selenide, water dikinase activity
Catalysis of the reaction: ATP + H(2)O + hydrogen selenide = AMP + 3 H(+) + phosphate + selenophosphorate. (Gene Ontology, GO_0004756)
Genes: SEPHS1, SEPHS2

## methionine-glyoxylate transaminase activity
Genes: AADAT

## interleukin-22 receptor binding
Interacting selectively and non-covalently with the interleukin-22 receptor. (Gene Ontology, GO_0045518)
Genes: IL22

## AMPA glutamate receptor activity
An ionotropic glutamate receptor activity that exhibits fast gating by glutamate and acts by opening a cation channel permeable to sodium, potassium, and, in the absence of a GluR2 subunit, calcium. (Gene Ontology, GO_0004971)
Genes: GRIA1, GRIA2, GRIA3, GRIA4

## 3alpha,7alpha,12alpha-trihydroxy-5beta-cholestanoyl-CoA 24-hydroxylase activity
Catalysis of the reaction: (25R)-3alpha,7alpha,12alpha-trihydroxy-5beta-cholestan-26-oyl-CoA + H2O + acceptor = (24R,25R)-3alpha,7alpha,12alpha,24-tetrahydroxy-5beta-cholestan-26-oyl-CoA + reduced acceptor. (Gene Ontology, GO_0033791)
Genes: ACOX2

## gamma-butyrobetaine dioxygenase activity
Catalysis of the reaction: 2-oxoglutarate + 4-(trimethylammonio)butanoate + O(2) = carnitine + CO(2) + succinate. (Gene Ontology, GO_0008336)
Genes: BBOX1

## choline kinase activity
Catalysis of the reaction: ATP + choline = ADP + choline phosphate + 2 H(+). (Gene Ontology, GO_0004103)
Genes: CHKA, CHKB

## aminocarboxymuconate-semialdehyde decarboxylase activity
Catalysis of the reaction: 2-amino-3-carboxymuconate 6-semialdehyde + H(+) = 2-aminomuconate 6-semialdehyde + CO(2). (Gene Ontology, GO_0001760)
Genes: ACMSD

## syntaxin-3 binding
Interacting selectively and non-covalently with the SNAP receptor syntaxin-3. (Gene Ontology, GO_0030348)
Genes: STXBP2

## MutLbeta complex binding
Interacting selectively and non-covalently with the mismatch repair complex MutLbeta. (Gene Ontology, GO_0032406)
Genes: MCM8, MCM9, MUTYH

## linoleate 13S-lipoxygenase activity
Catalysis of the reaction: linoleate + O2 = (9Z,11E)-(13S)-13-hydroperoxyoctadeca-9,11-dienoate. (Gene Ontology, GO_0016165)
Genes: ALOX12, ALOX15, ALOX15B

## acetyl-CoA hydrolase activity
Catalysis of the reaction: acetyl-CoA + H(2)O = acetate + CoA + H(+). (Gene Ontology, GO_0003986)
Genes: ACOT12, ACOT8, ACOT9

## arachidonic acid 11,12-epoxygenase activity
Catalysis of an NADPH- and oxygen-dependent reaction that converts arachidonic acid to cis-11,12-epoxyeicosatrienoic acid. (Gene Ontology, GO_0008405)
Genes: CYP2J2

## phosphoenolpyruvate carboxykinase (GTP) activity
Catalysis of the reaction: GTP + oxaloacetate = GDP + phosphoenolpyruvate + CO2. (Gene Ontology, GO_0004613)
Genes: PCK1, PCK2

## aromatic-L-amino-acid decarboxylase activity
Catalysis of the reaction: L-amino acid + H+ = R-H + CO2. (Gene Ontology, GO_0004058)
Genes: DDC

## nitrate reductase activity
Catalysis of the reaction: nitrite + acceptor = nitrate + reduced acceptor. (Gene Ontology, GO_0008940)
Genes: GPHN, MTARC1, MTARC2

## N-acetyllactosaminide beta-1,3-N-acetylglucosaminyltransferase activity
Catalysis of the reaction: UDP-N-acetyl-D-glucosamine + beta-D-galactosyl-1,4-N-acetyl-D-glucosaminyl-R = UDP + N-acetyl-beta-D-glucosaminyl-1,3-beta-D-galactosyl-1,4-N-acetyl-D-glucosaminyl-R. (Gene Ontology, GO_0008532)
Genes: B3GNT1, B3GNT2, B3GNT3, B3GNT4, B3GNT7

## gonadotropin-releasing hormone receptor binding
Genes: GNRH1, GNRH2

## alanine-tRNA ligase activity
Catalysis of the reaction: ATP + L-alanine + tRNA(Ala) = AMP + diphosphate + L-alanyl-tRNA(Ala). (Gene Ontology, GO_0004813)
Genes: AARS1, AARS2

## sucrose alpha-glucosidase activity
Catalysis of the reaction: sucrose + H2O = alpha-D-glucose + beta-D-fructose. (Gene Ontology, GO_0004575)
Genes: SI


Collection: GO Molecular Function Annotations 2023
